Organism: Drosophila melanogaster
Source: Alliance of Genome Resources disease annotations
Evidence codes: IEA electronic annotation

Associated genes (1):
- INPP5E (Inositol polyphosphate 5-phosphatase E): implicated via orthology, IEA based on INPP5E (Hsa)

Disease: Joubert syndrome 1
A Joubert syndrome that has material basis in homozygous mutation in the INPP5E gene on chromosome 9q34.
Identifier: DOID:0110980
Synonyms: agenesis of cerebellar vermis; cerebellar vermis agenesis; Cerebello-Oculo-Renal Syndrome; Cerebellooculorenal syndrome 1; Cerebelloparenchymal disorder 4; cerebelloparenchymal disorder IV
Parent terms: is a Joubert syndrome; is a cystic kidney disease; is a Eye Abnormalities
